Organism: Homo sapiens
Source: GTRD 20.06 (part 13 of 17)
Method: at least one ChIP-seq meta-cluster of the factor in the promoter, -1000 to +100 bp from the transcription start site

Bound genes, continued:
MIEN1, MIER1, MIER2, MIER3, MIF, MIF4GD, MIF4GD-DT, MIGA1, MIGA2, MIIP, MILIP, MILR1, MIMS1, MIMS2, MIMT1, MINAR1, MINCR, MINDY1, MINDY2, MINDY2-DT, MINDY3, MINDY4, MINDY4B, MINK1, MINPP1,
MIOS, MIOX, MIOXP1, MIP, MIPEP, MIPEPP3, MIPOL1, MIR1-1HG, MIR100, MIR100HG, MIR101-2, MIR103A1, MIR103B1, MIR103B2, MIR105-1, MIR105-2, MIR106AHG, MIR10B, MIR1179, MIR1180, MIR1183, MIR1185-1, MIR1193, MIR1203, MIR1205,
MIR1206, MIR1207, MIR1208, MIR1224, MIR1225, MIR1226, MIR1228, MIR1229, MIR122HG, MIR1231, MIR1237, MIR1238, MIR124-1HG, MIR124-2, MIR124-2HG, MIR124-3, MIR1243, MIR1244-2, MIR1244-3, MIR1244-4, MIR1245A, MIR1245B, MIR1249, MIR1251, MIR1252,
MIR1253, MIR1255A, MIR1255B2, MIR1256, MIR1258, MIR125A, MIR125B1, MIR125B2, MIR126, MIR1260A, MIR1260B, MIR1261, MIR1263, MIR1265, MIR1269A, MIR1269B, MIR127, MIR1271, MIR1273C, MIR1275, MIR1276, MIR1278, MIR1279, MIR128-1, MIR128-2,
MIR1282, MIR1284, MIR1285-1, MIR1285-2, MIR1286, MIR1289-1, MIR1289-2, MIR129-1, MIR129-2, MIR1291, MIR1293, MIR1294, MIR1295A, MIR1295B, MIR1296, MIR1297, MIR1299, MIR1301, MIR1302-1, MIR1302-3, MIR1302-4, MIR1302-6, MIR1302-8, MIR1303, MIR1305,
MIR130A, MIR130AHG, MIR132, MIR1322, MIR1323, MIR133A1HG, MIR134, MIR1343, MIR135A1, MIR135B, MIR136, MIR138-1, MIR138-2, MIR139, MIR141, MIR142HG, MIR145, MIR1470, MIR1471, MIR148A, MIR148B, MIR149, MIR150, MIR151A, MIR151B,
MIR152, MIR153-1, MIR153-2, MIR1538, MIR154, MIR155HG, MIR1587, MIR15B, MIR16-2, MIR17HG, MIR181A2, MIR181A2HG, MIR181B2, MIR181C, MIR181D, MIR182, MIR183, MIR185, MIR186, MIR187, MIR188, MIR190A, MIR190B, MIR191, MIR1915,
MIR1915HG, MIR193A, MIR193B, MIR193BHG, MIR194-1, MIR194-2HG, MIR196A1, MIR196A2, MIR1976, MIR199A1, MIR199A2, MIR199B, MIR200A, MIR200B, MIR200C, MIR200CHG, MIR202HG, MIR203A, MIR203B, MIR204, MIR2052, MIR2052HG, MIR2053, MIR2054, MIR205HG,
MIR206, MIR208A, MIR208B, MIR210, MIR210HG, MIR211, MIR2113HG, MIR2115, MIR2117HG, MIR212, MIR215, MIR216A, MIR216B, MIR218-1, MIR218-2, MIR219A1, MIR219A2HG, MIR221, MIR222, MIR223HG, MIR2276, MIR22HG, MIR2392, MIR26B, MIR28,
MIR2909, MIR297, MIR298, MIR299, MIR300, MIR301A, MIR301B, MIR302A, MIR302C, MIR302CHG, MIR302D, MIR302F, MIR3074, MIR30A, MIR30B, MIR30C1, MIR30C2, MIR30D, MIR30E, MIR31, MIR3115, MIR3116-1, MIR3116-2, MIR3120, MIR3121,
MIR3122, MIR3124, MIR3125, MIR3126, MIR3127, MIR3128, MIR3129, MIR3130-1, MIR3131, MIR3132, MIR3133, MIR3135A, MIR3135B, MIR3136, MIR3137, MIR3138, MIR3139, MIR3140, MIR3141, MIR3142HG, MIR3143, MIR3144, MIR3146, MIR3147, MIR3147HG,
MIR3148, MIR3149, MIR3150A, MIR3150BHG, MIR3151, MIR3153, MIR3154, MIR3155A, MIR3156-1, MIR3158-2, MIR3160-1, MIR3160-2, MIR3161, MIR3162, MIR3163, MIR3164, MIR3165, MIR3166, MIR3167, MIR3168, MIR3169, MIR3170, MIR3171, MIR3173, MIR3174,
MIR3177, MIR3178, MIR3180-4, MIR3180-5, MIR3181, MIR3185, MIR3186, MIR3187, MIR3188, MIR3189, MIR3190, MIR3192, MIR3194, MIR3195, MIR3197, MIR3199-1, MIR3199-2, MIR31HG, MIR32, MIR3200, MIR320A, MIR320B1, MIR320C1, MIR323A, MIR324,
MIR326, MIR328, MIR329-1, MIR331, MIR335, MIR337, MIR338, MIR339, MIR340, MIR342, MIR345, MIR346, MIR34AHG, MIR34B, MIR34C, MIR3529, MIR3591, MIR3609, MIR361, MIR3611, MIR3613, MIR3616, MIR3617, MIR3619, MIR3621,
MIR3622B, MIR3646, MIR3649, MIR3650, MIR3651, MIR3659, MIR3659HG, MIR365A, MIR365BHG, MIR3660, MIR3661, MIR3662, MIR3663, MIR3664, MIR3665, MIR3666, MIR3667, MIR3667HG, MIR3677, MIR3678, MIR3679, MIR3680-1, MIR3681, MIR3681HG, MIR3684,
MIR3685, MIR3686, MIR3688-1, MIR3688-2, MIR3689B, MIR3689D2, MIR3689E, MIR3689F, MIR3690, MIR3692, MIR3713, MIR371A, MIR372, MIR374A, MIR375, MIR378A, MIR378D1, MIR378D2HG, MIR378E, MIR378F, MIR378G, MIR378H, MIR378J, MIR381, MIR382,
MIR383, MIR3907, MIR3909, MIR3910-1, MIR3912, MIR3913-1, MIR3913-2, MIR3914-1, MIR3918, MIR3919, MIR3921, MIR3924, MIR3925, MIR3926-1, MIR3926-2, MIR3928, MIR3929, MIR3934, MIR3935, MIR3936, MIR3936HG, MIR3937, MIR3939, MIR3941, MIR3943,
MIR3944, MIR3945, MIR3945HG, MIR3972, MIR3973, MIR3975, MIR3976HG, MIR3977, MIR3978, MIR410, MIR411, MIR425, MIR4251, MIR4252, MIR4254, MIR4256, MIR4257, MIR4258, MIR4259, MIR4262, MIR4263, MIR4264, MIR4266, MIR4269, MIR4270,
MIR4273, MIR4274, MIR4276, MIR4279, MIR4280, MIR4280HG, MIR4281, MIR4284, MIR4287, MIR4288, MIR4289, MIR429, MIR4290, MIR4290HG, MIR4291, MIR4295, MIR4296, MIR4297, MIR4299, MIR4300HG, MIR4301, MIR4302, MIR4305, MIR4307, MIR4307HG,
MIR4308, MIR4311, MIR4312, MIR4314, MIR4316, MIR4317, MIR4319, MIR432, MIR4320, MIR4322, MIR4323, MIR4327, MIR4328, MIR433, MIR4330, MIR4418, MIR4420, MIR4421, MIR4422, MIR4422HG, MIR4423, MIR4424, MIR4425, MIR4427, MIR4428,
MIR4429, MIR4430, MIR4431, MIR4432HG, MIR4433A, MIR4433B, MIR4434, MIR4435-1, MIR4435-2, MIR4435-2HG, MIR4436A, MIR4437, MIR4438, MIR4439, MIR4441, MIR4443, MIR4444-2, MIR4446, MIR4448, MIR4449, MIR4450, MIR4452, MIR4453HG, MIR4454, MIR4455,
MIR4456, MIR4457, MIR4458HG, MIR4460, MIR4465, MIR4466, MIR4470, MIR4471, MIR4472-1, MIR4472-2, MIR4473, MIR4474, MIR4475, MIR4476, MIR4477A, MIR4477B, MIR4479, MIR4480, MIR4482, MIR4483, MIR4484, MIR4487, MIR4488, MIR4490, MIR4491,
MIR4492, MIR4494, MIR4495, MIR4497, MIR4499, MIR449A, MIR449B, MIR449C, MIR4500, MIR4500HG, MIR4501, MIR4502, MIR4503, MIR4504, MIR4505, MIR4507, MIR4508, MIR4510, MIR4511, MIR4512, MIR4513, MIR4515, MIR4519, MIR451B, MIR4520-2,
MIR4521, MIR4522, MIR4525, MIR4526, MIR4527HG, MIR4528, MIR4530, MIR4531, MIR4536-1, MIR4536-2, MIR4538, MIR454, MIR4540, MIR455, MIR4632, MIR4633, MIR4634, MIR4637, MIR4638, MIR4642, MIR4644, MIR4645, MIR4646, MIR4648, MIR4654,
MIR4655, MIR4656, MIR466, MIR4660, MIR4661, MIR4662A, MIR4662B, MIR4663, MIR4664, MIR4665, MIR4666B, MIR4667, MIR4669, MIR4670, MIR4672, MIR4673, MIR4674, MIR4675, MIR4676, MIR4677, MIR4679-1, MIR4681, MIR4685, MIR4688, MIR4692,
MIR4694, MIR4696, MIR4697HG, MIR4698, MIR4699, MIR4701, MIR4703, MIR4708, MIR4710, MIR4711, MIR4713HG, MIR4714, MIR4715, MIR4716, MIR4717, MIR4719, MIR4725, MIR4726, MIR4727, MIR4729, MIR4730, MIR4731, MIR4733, MIR4733HG, MIR4734,
MIR4736, MIR4737, MIR4739, MIR4742, MIR4743, MIR4744, MIR4746, MIR4749, MIR4754, MIR4755, MIR4756, MIR4757, MIR4764, MIR4766, MIR4767, MIR4769, MIR4770, MIR4774, MIR4777, MIR4779, MIR4780, MIR4782, MIR4783, MIR4787, MIR4789,
MIR4790, MIR4794, MIR4795, MIR4796, MIR4797, MIR4798, MIR4799, MIR4802, MIR4803, MIR4804, MIR483, MIR488, MIR489, MIR490, MIR491, MIR493, MIR494, MIR495, MIR498, MIR4999, MIR499A, MIR499B, MIR5003, MIR5008, MIR5009,
MIR5011, MIR502, MIR503, MIR505, MIR506, MIR507, MIR508, MIR5087, MIR5089, MIR5091, MIR5092, MIR5093, MIR5094, MIR513A1, MIR513C, MIR515-2, MIR516A1, MIR517C, MIR5188, MIR518D, MIR518E, MIR518F, MIR5190, MIR5191, MIR5192,
MIR5194, MIR5195, MIR520B, MIR520C, MIR520D, MIR520G, MIR520H, MIR521-1, MIR521-2, MIR522, MIR525, MIR527, MIR532, MIR539, MIR541, MIR542, MIR543, MIR548A2, MIR548AA1, MIR548AA2, MIR548AB, MIR548AD, MIR548AG2, MIR548AH, MIR548AJ1,
MIR548AK, MIR548AL, MIR548AM, MIR548AO, MIR548AP, MIR548AQ, MIR548AR, MIR548AU, MIR548AV, MIR548AW, MIR548AX, MIR548B, MIR548BB, MIR548C, MIR548D1, MIR548F1, MIR548F2, MIR548G, MIR548H1, MIR548H2, MIR548H4, MIR548I4, MIR548J, MIR548L, MIR548N,
MIR548O, MIR548O2, MIR548T, MIR548W, MIR548X2, MIR548XHG, MIR548Y, MIR548Z, MIR549A, MIR550A1, MIR550A2, MIR550A3, MIR550B1, MIR550B2, MIR551B, MIR552, MIR5579, MIR5582, MIR5583-1, MIR5585, MIR5586, MIR5587, MIR5588, MIR5589, MIR559,
MIR5591, MIR562, MIR563, MIR567, MIR5680, MIR5681A, MIR5681B, MIR5682, MIR5684, MIR5685, MIR5687, MIR5688, MIR5689, MIR5689HG, MIR569, MIR5690, MIR5691, MIR5692A1, MIR5692A2, MIR5692B, MIR5692C1, MIR5692C2, MIR5694, MIR5695, MIR5696,
MIR5698, MIR5699, MIR570, MIR5700, MIR5702, MIR5704, MIR5707, MIR5708, MIR571, MIR572, MIR573, MIR5739, MIR574, MIR576, MIR577, MIR578, MIR5787, MIR579, MIR580, MIR582, MIR583, MIR584, MIR589, MIR591, MIR592,
MIR593, MIR596, MIR599, MIR600HG, MIR601, MIR605, MIR6068, MIR6070, MIR6072, MIR6074, MIR6075, MIR6076, MIR6077, MIR6079, MIR6080, MIR6081, MIR6083, MIR6085, MIR6089, MIR6090, MIR610, MIR6126, MIR6129, MIR6131, MIR6133,
MIR6134, MIR615, MIR616, MIR6165, MIR617, MIR618, MIR619, MIR620, MIR623, MIR624, MIR625, MIR626, MIR627, MIR629, MIR633, MIR634, MIR635, MIR638, MIR640, MIR641, MIR642A, MIR644A, MIR645, MIR646, MIR647,
MIR648, MIR6500, MIR6504, MIR6505, MIR6507, MIR6508, MIR6509, MIR651, MIR6511A4, MIR6512, MIR6514, MIR6515, MIR653, MIR655, MIR656, MIR657, MIR659, MIR661, MIR662, MIR663B, MIR665, MIR670, MIR6715A, MIR6715B, MIR6719,
MIR6720, MIR6722, MIR6728, MIR6729, MIR6731, MIR6735, MIR6736, MIR6737, MIR6738, MIR6739, MIR6745, MIR6747, MIR6750, MIR6754, MIR6757, MIR6759, MIR676, MIR6760, MIR6761, MIR6763, MIR6765, MIR6766, MIR6767, MIR6768, MIR6769B,
MIR6771, MIR6772, MIR6774, MIR6775, MIR6776, MIR6777, MIR6780A, MIR6781, MIR6782, MIR6783, MIR6784, MIR6786, MIR6790, MIR6793, MIR6796, MIR6797, MIR6799, MIR6801, MIR6802, MIR6806, MIR6807, MIR6811, MIR6813, MIR6815, MIR6816,
MIR6817, MIR6821, MIR6823, MIR6825, MIR6826, MIR6828, MIR6830, MIR6832, MIR6835, MIR6839, MIR6841, MIR6846, MIR6851, MIR6853, MIR6854, MIR6855, MIR6856, MIR6858, MIR6859-1, MIR6859-4, MIR6863, MIR6864, MIR6865, MIR6867, MIR6868,
MIR6870, MIR6871, MIR6874, MIR6877, MIR6879, MIR6881, MIR6888, MIR6889, MIR6892, MIR6893, MIR6894, MIR7-2, MIR7-3HG, MIR7106, MIR7111, MIR7150, MIR7152, MIR7153, MIR7155, MIR7156, MIR7157, MIR7158, MIR7160, MIR744, MIR758,
MIR759, MIR760, MIR762, MIR762HG, MIR765, MIR769, MIR770, MIR7843, MIR7845, MIR7848, MIR7849, MIR7850, MIR7851, MIR7852, MIR7856, MIR7973-1, MIR7973-2, MIR7974, MIR7976, MIR7977, MIR802, MIR8052, MIR8057, MIR8059, MIR8063,
MIR8064, MIR8066, MIR8070, MIR8071-1, MIR8074, MIR8075, MIR8078, MIR8080, MIR8082, MIR8089, MIR873, MIR874, MIR877, MIR885, MIR887, MIR889, MIR892C, MIR9-1, MIR9-1HG, MIR9-3HG, MIR920, MIR921, MIR924HG, MIR933, MIR934,
MIR938, MIR941-1, MIR941-2, MIR941-3, MIR941-4, MIR944, MIR95, MIR9500, MIR96, MIR99A, MIR99AHG, MIRLET7A2, MIRLET7C, MIRLET7D, MIRLET7I, MIRLET7IHG, MIS12, MIS18A, MIS18A-AS1, MIS18BP1, MISFA, MISO1, MISP, MISP3, MITD1,
MITF, MIX23, MIXL1, MKI67, MKKS, MKLN1, MKLN1-AS, MKNK1, MKNK2, MKRN1, MKRN2, MKRN2OS, MKRN3, MKRN4P, MKRN7P, MKS1, MKX, MLANA, MLC1, MLEC, MLECP1, MLF1, MLF1-DT, MLF2, MLH1,
MLH3, MLKL, MLLT1, MLLT10, MLLT10P2, MLLT11, MLLT3, MLLT6, MLN, MLNR, MLPH, MLST8, MLX, MLXIP, MLXIPL, MLYCD, MMAB, MMACHC, MMACHCP1, MMADHC, MMADHC-DT, MMD, MMD2, MME, MMEL1,
MMEL1-AS1, MMGT1, MMP1, MMP10, MMP11, MMP13, MMP14, MMP15, MMP16, MMP17, MMP19, MMP2, MMP20, MMP20-AS1, MMP21, MMP23B, MMP24, MMP24OS, MMP25, MMP26, MMP27, MMP28, MMP3, MMP7, MMP8,
MMP9, MMRN1, MMRN2, MMS19, MMS22L, MMUT, MN1, MNAT1, MND1, MNDA, MNMIP1, MNS1, MNT, MNX1, MNX1-AS2, MOAP1, MOB1A, MOB1AP1, MOB1B, MOB2, MOB3A, MOB3B, MOB3C, MOB4, MOBP,
MOCOS, MOCS1, MOCS2, MOCS2-DT, MOCS3, MOG, MOGAT1, MOGAT2, MOGAT3, MOGS, MOK, MON1A, MON1B, MON2, MON2-AS1, MORC1, MORC2, MORC2-AS1, MORC3, MORC4, MORF4L1, MORF4L1P4, MORF4L2, MORN1, MORN2,
MORN3, MORN4, MORN5, MOS, MOSMO, MOSPD1, MOSPD2, MOSPD3, MOV10, MOV10L1, MOXD1, MPC1, MPC1L, MPC2, MPDU1, MPDU1-AS1, MPDZ, MPG, MPHOSPH10, MPHOSPH10P1, MPHOSPH6, MPHOSPH8, MPHOSPH9, MPI, MPIG6B,
MPL, MPLKIP, MPND, MPO, MPP1, MPP2, MPP3, MPP4, MPP7, MPPE1, MPPE1P2, MPPED1, MPPED2, MPRIP, MPST, MPV17, MPV17L, MPV17L2, MPV17L2P1, MPZ, MPZL1, MPZL2, MPZL3, MR1, MRAP,
MRAP-AS1, MRAP2, MRAS, MRC2, MRE11, MREG, MREGP1, MRFAP1, MRFAP1L1, MRFAP1L2, MRGBP, MRGPRD, MRGPRE, MRGPRF, MRGPRF-AS1, MRGPRG, MRGPRG-AS1, MRGPRX1, MRGPRX10P, MRGPRX11P, MRGPRX13P, MRGPRX3, MRGPRX4, MRGPRX9P, MRI1,
MRLN, MRM1, MRM2, MRM3, MRM3P2, MRNIP, MRNIP-DT, MRO, MROCKI, MROH1, MROH2A, MROH2B, MROH3P, MROH5, MROH6, MROH7, MROH7-TTC4, MROH8, MROH9, MRPL1, MRPL10, MRPL11, MRPL12, MRPL13, MRPL14,
MRPL15, MRPL16, MRPL17, MRPL18, MRPL19, MRPL2, MRPL20, MRPL20-AS1, MRPL21, MRPL22, MRPL24, MRPL27, MRPL28, MRPL3, MRPL30, MRPL32, MRPL33, MRPL34, MRPL35, MRPL35P2, MRPL35P4, MRPL36, MRPL37, MRPL38, MRPL39,
MRPL4, MRPL40, MRPL41, MRPL42, MRPL42P3, MRPL42P6, MRPL43, MRPL44, MRPL45, MRPL46, MRPL47, MRPL48, MRPL49, MRPL49P2, MRPL50, MRPL51, MRPL52, MRPL53, MRPL53P1, MRPL54, MRPL55, MRPL57, MRPL57P1, MRPL57P3, MRPL57P6,
MRPL57P8, MRPL58, MRPL9, MRPS10, MRPS10P1, MRPS11, MRPS12, MRPS14, MRPS15, MRPS16, MRPS16P3, MRPS17, MRPS18A, MRPS18B, MRPS18C, MRPS2, MRPS21, MRPS21P5, MRPS21P7, MRPS22, MRPS23, MRPS24, MRPS25, MRPS26, MRPS27,
MRPS28, MRPS30, MRPS30-DT, MRPS31, MRPS31P1, MRPS31P5, MRPS33, MRPS34, MRPS35, MRPS35P2, MRPS5, MRPS5P4, MRPS6, MRPS6P1, MRPS7, MRPS7P1, MRPS9, MRPS9-AS1, MRPS9-AS2, MRRF, MRRFP1, MRS2, MRS2P1, MRTFA, MRTFA-AS1,
MRTFB, MRTO4, MS4A1, MS4A10, MS4A12, MS4A13, MS4A14, MS4A15, MS4A18, MS4A2, MS4A3, MS4A4E, MS4A5, MS4A6A, MS4A6E, MS4A7, MS4A8, MSANTD1, MSANTD2, MSANTD2-AS1, MSANTD2P1, MSANTD3, MSANTD3-TMEFF1, MSANTD4, MSC,
MSC-AS1, MSGN1, MSH2, MSH2-OT1, MSH3, MSH4, MSH5, MSH5-SAPCD1, MSH6, MSI1, MSI2, MSI2-AS1, MSL1, MSL2, MSL3, MSL3P1, MSLN, MSLNL, MSMB, MSMO1, MSMP, MSN, MSR1, MSRA, MSRB1,
MSRB2, MSRB3, MSS51, MST1, MST1L, MST1R, MSTN, MSTO1, MSX1, MSX2, MT-ATP6, MT-ATP8, MT-CO1, MT-CO2, MT-CO3, MT-CYB, MT-ND1, MT-ND2, MT-ND3, MT-ND4, MT-ND4L, MT-ND5, MT-ND6, MT-RNR1, MT-RNR2,
MT-TA, MT-TC, MT-TD, MT-TE, MT-TF, MT-TG, MT-TH, MT-TI, MT-TK, MT-TL1, MT-TL2, MT-TM, MT-TN, MT-TP, MT-TQ, MT-TR, MT-TS1, MT-TS2, MT-TT, MT-TV, MT-TW, MT-TY, MT1A, MT1B, MT1E,
MT1F, MT1G, MT1H, MT1HL1, MT1IP, MT1JP, MT1M, MT1P3, MT1X, MT2A, MT3, MT4, MTA1, MTA1-DT, MTA2, MTA3, MTA3P1, MTAP, MTAPP2, MTARC1, MTARC2, MTATP6P1, MTATP6P11, MTATP6P20, MTATP6P21,
MTATP6P24, MTATP6P26, MTATP6P30, MTATP6P31, MTATP8P1, MTBP, MTCH1, MTCH2, MTCH2P4, MTCL1, MTCL2, MTCL3, MTCO1P11, MTCO1P15, MTCO1P17, MTCO1P18, MTCO1P20, MTCO1P21, MTCO1P25, MTCO1P29, MTCO1P3, MTCO1P30, MTCO1P38, MTCO1P42, MTCO1P45,
MTCO1P49, MTCO1P51, MTCO1P54, MTCO1P57, MTCO1P58, MTCO1P8, MTCO1P9, MTCO2P1, MTCO2P11, MTCO2P12, MTCO2P17, MTCO2P19, MTCO2P2, MTCO2P20, MTCO2P21, MTCO2P25, MTCO2P3, MTCO2P30, MTCO2P31, MTCO2P5, MTCO3P12, MTCO3P2, MTCO3P24, MTCO3P27, MTCO3P31,
MTCO3P38, MTCO3P4, MTCO3P44, MTCO3P46, MTCO3P47, MTCO3P5, MTCP1, MTCYBP11, MTCYBP14, MTCYBP18, MTCYBP19, MTCYBP2, MTCYBP21, MTCYBP27, MTCYBP28, MTCYBP34, MTCYBP36, MTCYBP4, MTDH, MTDHP1, MTDHP2, MTDHP4, MTDHP5, MTERF1, MTERF2,
MTERF3, MTERF4, MTF1, MTF2, MTFMT, MTFP1, MTFR1, MTFR1L, MTFR2, MTG1, MTG2, MTHFD1, MTHFD1L, MTHFD2, MTHFD2L, MTHFD2P1, MTHFD2P3, MTHFD2P7, MTHFR, MTHFS, MTHFSD, MTIF2, MTIF3, MTLN, MTM1,
MTMR1, MTMR10, MTMR11, MTMR12, MTMR14, MTMR2, MTMR3, MTMR4, MTMR6, MTMR7, MTMR8, MTMR9, MTMR9LP, MTMR9P1, MTNAP1, MTNAP1P1, MTND1P14, MTND1P18, MTND1P19, MTND1P22, MTND1P24, MTND1P26, MTND1P3, MTND1P31, MTND1P33,
MTND1P34, MTND1P37, MTND1P5, MTND1P7, MTND1P9, MTND2P11, MTND2P16, MTND2P18, MTND2P20, MTND2P23, MTND2P26, MTND2P27, MTND2P31, MTND2P38, MTND2P40, MTND2P6, MTND2P7, MTND3P10, MTND3P12, MTND3P13, MTND3P17, MTND3P19, MTND3P2, MTND3P23, MTND3P25,
MTND3P4, MTND3P8, MTND4LP13, MTND4LP14, MTND4LP17, MTND4LP2, MTND4LP21, MTND4LP22, MTND4LP23, MTND4LP24, MTND4LP25, MTND4LP26, MTND4LP30, MTND4LP5, MTND4LP7, MTND4LP9, MTND4P10, MTND4P12, MTND4P14, MTND4P15, MTND4P16, MTND4P2, MTND4P23, MTND4P25, MTND4P28,
MTND4P33, MTND4P8, MTND4P9, MTND5P1, MTND5P10, MTND5P11, MTND5P17, MTND5P2, MTND5P20, MTND5P23, MTND5P24, MTND5P30, MTND5P31, MTND5P32, MTND5P41, MTND5P42, MTND5P5, MTND5P7, MTND5P8, MTND6P18, MTND6P2, MTND6P20, MTND6P22, MTND6P24, MTND6P25,
MTND6P32, MTND6P5, MTNR1A, MTNR1B, MTO1, MTOR, MTPAP, MTPN, MTR, MTRES1, MTRES1P1, MTREX, MTRF1, MTRF1L, MTRF1LP1, MTRFR, MTRNR2L2, MTRR, MTSS1, MTSS2, MTTP, MTURN, MTUS1, MTUS1-DT, MTUS2,
MTX1, MTX1LP, MTX2, MTX3, MUC1, MUC12, MUC12-AS1, MUC13, MUC15, MUC16, MUC17, MUC19, MUC20, MUC21, MUC22, MUC3A, MUC4, MUC5AC, MUC5B, MUC6, MUC7, MUCL1, MUCL3, MUL1, MUPP,
MUS81, MUSTN1, MUTYH, MVB12A, MVB12B, MVD, MVK, MVP, MX1, MX2, MXD1, MXD3, MXD4, MXI1, MXRA5, MXRA7, MXRA8, MYADM, MYADML, MYB, MYBBP1A, MYBL1, MYBL2, MYBPC1, MYBPC2,
MYBPH, MYBPHL, MYC, MYCBP, MYCBP2, MYCBP2-AS1, MYCBP2-AS2, MYCBPAP, MYCL, MYCL-AS1, MYCN, MYCNOS, MYCNUT, MYCT1, MYD88, MYDGF, MYEF2, MYEOV, MYF5, MYG1, MYG1-AS1, MYH10, MYH11, MYH13, MYH14,
MYH15, MYH16, MYH4, MYH6, MYH7, MYH7B, MYH9, MYH9-DT, MYL1, MYL10, MYL11, MYL12-AS1, MYL12A, MYL12B, MYL2, MYL3, MYL4, MYL5, MYL6, MYL6B, MYL6B-AS1, MYL7, MYL9, MYLIP, MYLK,
MYLK2, MYLK3, MYLK4, MYMK, MYNN, MYO10, MYO15A, MYO15B, MYO16, MYO18A, MYO18B, MYO19, MYO1A, MYO1B, MYO1B-AS1, MYO1C, MYO1D, MYO1D-DT, MYO1E, MYO1F, MYO1G, MYO1H, MYO3A, MYO3B, MYO3B-AS1,
MYO5A, MYO5B, MYO5BP2, MYO5BP3, MYO5C, MYO6, MYO7A, MYO7B, MYO9A, MYO9A-AS1, MYO9B, MYOCD, MYOCOS, MYOD1, MYOF, MYOG, MYOM1, MYOM2, MYOM3, MYORG, MYOT, MYOZ1, MYOZ3, MYPN, MYPOP,
MYRF, MYRF-AS1, MYRFL, MYRIP, MYSM1, MYT1, MYT1L, MYT1L-AS1, MYZAP, MZB1, MZF1, MZT1, MZT2A, MZT2B, N4BP1, N4BP2, N4BP2L1, N4BP2L2, N4BP3, NAA10, NAA11, NAA15, NAA16, NAA20, NAA25,
NAA30, NAA35, NAA38, NAA40, NAA50, NAA50P2, NAA60, NAA80, NAAA, NAALAD2, NAALADL1, NAALADL2, NAALADL2-AS3, NAB1, NAB2, NABP1, NABP2, NACA, NACA2, NACA3P, NACA4P, NACAD, NACAP10, NACAP2, NACAP6,
NACAP8, NACC1, NACC2, NADK, NADK2, NADSYN1, NAE1, NAF1, NAGA, NAGK, NAGLU, NAGPA, NAGPA-AS1, NAGS, NAIF1, NAIP, NALCN, NALCN-AS1, NALF1, NALF2, NALT1, NAMPT, NAMPT-AS1, NAMPTP3, NANOG,
NANOGNB, NANOGP3, NANOGP6, NANOGP8, NANOS1, NANOS3, NANP, NANS, NAP1L1, NAP1L1P1, NAP1L2, NAP1L3, NAP1L4, NAP1L4P3, NAP1L5, NAP1L5P1, NAP1L6P, NAPA, NAPB, NAPEPLD, NAPG, NAPRT, NAPSA, NAPSB, NARF,
NARF-AS2, NARS1, NARS2, NARS2-AS1, NASP, NAT1, NAT10, NAT14, NAT16, NAT2, NAT8, NAT9, NATD1, NAV1, NAV2, NAV2-AS3, NAV2-AS4, NAV2-AS5, NAV3, NAXD, NAXD-AS1, NAXE, NAXEP1, NBAS, NBDY,
NBEA, NBEAL1, NBEAL2, NBEAP2, NBEAP4, NBN, NBPF1, NBPF11, NBPF12, NBPF14, NBPF15, NBPF17P, NBPF19, NBPF21P, NBPF25P, NBPF26, NBPF3, NBPF9, NBR1, NBR2, NCALD, NCAM1, NCAM1-AS2, NCAM2, NCAN,
NCAPD2, NCAPD2P1, NCAPD3, NCAPG, NCAPG2, NCAPH, NCAPH2, NCBP1, NCBP2, NCBP2-AS1, NCBP2AS2, NCBP2L, NCBP3, NCCRP1, NCDN, NCEH1, NCF2, NCF4, NCF4-AS1, NCK1, NCK1-DT, NCK2, NCKAP1, NCKAP1L, NCKAP1P1,
NCKAP5, NCKAP5-AS2, NCKAP5L, NCKIPSD, NCLN, NCMAP, NCOA1, NCOA2, NCOA3, NCOA4, NCOA5, NCOA5LP, NCOA6, NCOA7, NCOA7-AS1, NCOR1, NCOR2, NCR1, NCR2, NCR3, NCR3LG1, NCS1, NCSTN, NCSTNP1, NDC1,
NDC80, NDE1, NDE1P2, NDEL1, NDFIP1, NDFIP2, NDFIP2-AS1, NDN, NDNF, NDOR1, NDP, NDP-AS1, NDRG1, NDRG2, NDRG3, NDRG4, NDST1, NDST2, NDST3, NDST4, NDUFA1, NDUFA10, NDUFA11, NDUFA12, NDUFA13,
NDUFA2, NDUFA3, NDUFA3P2, NDUFA5, NDUFA5P3, NDUFA6, NDUFA6-DT, NDUFA7, NDUFA8, NDUFA8P1, NDUFA9, NDUFAB1, NDUFAB1P1, NDUFAF1, NDUFAF2, NDUFAF3, NDUFAF4, NDUFAF5, NDUFAF6, NDUFAF7, NDUFAF8, NDUFB1, NDUFB10, NDUFB10P2, NDUFB11,
NDUFB11P1, NDUFB1P2, NDUFB2, NDUFB2-AS1, NDUFB3, NDUFB4, NDUFB4P1, NDUFB4P10, NDUFB4P2, NDUFB4P3, NDUFB4P6, NDUFB5, NDUFB5P1, NDUFB6, NDUFB7, NDUFB8, NDUFB8P1, NDUFB8P2, NDUFB9, NDUFC1, NDUFC2, NDUFC2-KCTD14, NDUFS1, NDUFS2, NDUFS3,
NDUFS4, NDUFS5, NDUFS5P1, NDUFS6, NDUFS7, NDUFS8, NDUFV1, NDUFV1-DT, NDUFV2, NDUFV2-AS1, NDUFV3, NEAT1, NEB, NEBL, NECAB1, NECAB2, NECAB3, NECAP1, NECAP1P2, NECAP2, NECTIN1, NECTIN2, NECTIN2P1, NECTIN3, NECTIN4,
NEDD1, NEDD4, NEDD4L, NEDD8, NEDD8-MDP1, NEDD9, NEFH, NEFHP1, NEFHP2, NEFL, NEFM, NEGR1, NEGR1-IT1, NEIL1, NEIL2, NEIL3, NEK1, NEK10, NEK11, NEK2, NEK2-DT, NEK3, NEK4, NEK5, NEK6,
NEK7, NEK8, NEK9, NELFA, NELFB, NELFCD, NELFE, NELL1, NELL2, NEMF, NEMP1, NEMP2, NEMP2-DT, NENF, NENFP1, NENFP3, NEO1, NEPRO-AS1, NES, NET1, NETO1, NETO2, NEU1, NEU3, NEU4,
NEURL1, NEURL1-AS1, NEURL1B, NEURL2, NEURL3, NEURL4, NEUROD2, NEUROD4, NEUROD6, NEUROG1, NEUROG2, NEUROG2-AS1, NEUROG3, NEXMIF, NEXN, NEXN-AS1, NF1, NF1P12, NF1P5, NF1P6, NF2, NFASC, NFAT5, NFATC1, NFATC2,
NFATC2IP, NFATC3, NFATC4, NFE2, NFE2L1, NFE2L1-DT, NFE2L2, NFE2L3, NFE4, NFIA, NFIA-AS1, NFIA-AS2, NFIB, NFIB-AS1, NFIC, NFIL3, NFILZ, NFIX, NFKB1, NFKB2, NFKBIA, NFKBIB, NFKBID, NFKBIE, NFKBIL1,
NFKBIZ, NFRKB, NFS1, NFU1, NFX1, NFXL1, NFYA, NFYB, NFYC, NGB, NGDN, NGEF, NGF, NGF-AS1, NGFR, NGLY1, NGRN, NGRNP4, NHEG1, NHEJ1, NHERF1, NHERF2, NHLH1, NHLH2, NHLRC1,
NHLRC2, NHLRC3, NHLRC4, NHP2, NHS, NHSL1, NHSL2, NHSL3, NIBAN1, NIBAN2, NIBAN3, NICN1, NICOL1, NID1, NID2, NIF3L1, NIFK, NIFK-AS1, NIFKP2, NIFKP4, NIFKP5, NIFKP6, NIFKP7, NIFKP8, NIFKP9,
NIM1K, NIN, NINJ1, NINJ2, NINJ2-AS1, NINL, NIP7, NIPA1, NIPA2, NIPA2P1, NIPAL1, NIPAL2, NIPAL3, NIPAL4, NIPBL, NIPSNAP1, NIPSNAP2, NIPSNAP3A, NIPSNAP3B, NISCH, NIT1, NIT2, NKAIN1, NKAIN2, NKAIN3,
NKAIN4, NKAP, NKAPD1, NKAPL, NKAPP1, NKD1, NKD2, NKILA, NKIRAS1, NKIRAS2, NKPD1, NKRF, NKTR, NKX1-2, NKX2-1, NKX2-2, NKX2-3, NKX2-4, NKX2-5, NKX2-8, NKX3-1, NKX3-2, NKX6-1, NKX6-2, NKX6-3,
NLE1, NLGN1, NLGN1-AS1, NLGN2, NLGN3, NLGN4X, NLGN4Y, NLK, NLN, NLRC3, NLRC4, NLRC5, NLRP1, NLRP10, NLRP11, NLRP12, NLRP13, NLRP14, NLRP2, NLRP2B, NLRP3, NLRP4, NLRP5, NLRP6, NLRP7,
NLRP9, NLRX1, NMB, NMBR, NMD3, NME1, NME1-NME2, NME2, NME2P2, NME3, NME4, NME5, NME6, NME7, NME8, NME9, NMI, NMNAT1, NMNAT2, NMNAT3, NMRAL1, NMRAL2P, NMRK1, NMRK2, NMT1,
NMT2, NMU, NMUR1, NNAT, NNMT, NNT, NOA1, NOAZFP, NOB1, NOBOX, NOC2L, NOC3L, NOC4L, NOCT, NOD1, NOD2, NODAL, NOG, NOL10, NOL11, NOL12, NOL3, NOL4, NOL4L, NOL4L-AS1,
NOL4L-DT, NOL6, NOL7, NOL8, NOL8P1, NOL9, NOLC1, NOM1, NOMO1, NOMO2, NOMO3, NONO, NOP10, NOP14, NOP16, NOP2, NOP35P1, NOP53, NOP53-AS1, NOP56, NOP58, NOP9, NOPCHAP1, NORAD, NOS1,
NOS1AP, NOS2, NOS2P1, NOS2P4, NOS3, NOSIP, NOSTRIN, NOTCH1, NOTCH2, NOTCH2P1, NOTCH3, NOTCH4, NOTO, NOTUM, NOVA1, NOVA1-DT, NOVA2, NOX1, NOX3, NOX4, NOX4P1, NOX5, NOXA1, NOXO1, NOXRED1,
NPAP1, NPAP1P4, NPAP1P6, NPAS1, NPAS2, NPAS3, NPAS4, NPAT, NPB, NPBWR1, NPBWR2, NPC1, NPC1L1, NPC2, NPDC1, NPEPPS, NPEPPSP1, NPFFR1, NPFFR2, NPHP1, NPHP3, NPHP3-ACAD11, NPHP3-AS1, NPHP4, NPHS1,
NPHS2, NPIPA6, NPIPA9, NPIPB14P, NPIPB15, NPIPB2, NPIPB4, NPIPB8, NPL, NPLOC4, NPM1, NPM1P23, NPM1P39, NPM1P48, NPM1P50, NPM1P52, NPM2, NPM3, NPNT, NPPA, NPPA-AS1, NPPB, NPPC, NPR1, NPR2,
NPR3, NPRL2, NPRL3, NPS, NPSR1, NPSR1-AS1, NPTN, NPTN-IT1, NPTX1, NPTX2, NPTXR, NPVF, NPW, NPY, NPY1R, NPY2R, NPY4R, NPY5R, NPY6R, NQO1, NQO1-AS1, NQO1-DT, NQO2, NQO2-AS1, NR0B1,
NR0B2, NR1D1, NR1D2, NR1H2, NR1H3, NR1H4, NR1H5P, NR1I2, NR1I3, NR2C1, NR2C2, NR2C2AP, NR2E1, NR2E3, NR2F1, NR2F1-AS1, NR2F2, NR2F2-AS1, NR2F6, NR3C1, NR3C1P1, NR3C2, NR4A1, NR4A1AS, NR4A2,
NR4A3, NR5A2, NR6A1, NRAD1, NRARP, NRAS, NRAV, NRBF2, NRBP1, NRBP2, NRCAM, NRDC, NRDE2, NREP, NREPP1, NREPP2, NRF1, NRG1, NRG1-IT1, NRG2, NRG3, NRG3-AS1, NRG4, NRGN, NRIP1,
NRIP2, NRIP3, NRIP3-DT, NRK, NRL, NRM, NRN1, NRN1L, NRP1, NRP2, NRROS, NRSN1, NRSN2, NRSN2-AS1, NRTN, NRXN1, NRXN1-DT, NRXN2, NRXN2-AS1, NRXN3, NSA2, NSD1, NSD2, NSD3, NSDHL,
NSF, NSFL1C, NSG1, NSG2, NSL1, NSMAF, NSMCE1, NSMCE1-DT, NSMCE2, NSMCE3, NSMCE4A, NSMF, NSRP1, NSUN2, NSUN3, NSUN4, NSUN5, NSUN6, NSUN7, NT5C, NT5C1A, NT5C1B, NT5C1B-RDH14, NT5C2, NT5C3A,
NT5C3AP1, NT5C3B, NT5DC1, NT5DC2, NT5DC3, NT5DC4, NT5E, NT5M, NTAN1, NTAN1P2, NTAN1P3, NTAQ1, NTF3, NTF4, NTHL1, NTM, NTM-AS3, NTMT1, NTMT2, NTN1, NTN3, NTN4, NTNG1, NTNG2, NTPCR,
NTRAS, NTRK1, NTRK2, NTRK3, NTRK3-AS1, NTS, NTSR1, NTSR2, NUAK1, NUAK2, NUB1, NUBP1, NUBP2, NUBPL, NUCB1, NUCB1-AS1, NUCB2, NUCKS1, NUCKS1P1, NUCLEOLIN, NUDC, NUDCD1, NUDCD2, NUDCD3, NUDT1,
NUDT10, NUDT11, NUDT12, NUDT13, NUDT14, NUDT15, NUDT16, NUDT16-DT, NUDT16L1, NUDT16L2P, NUDT17, NUDT18, NUDT19, NUDT19P4, NUDT19P6, NUDT2, NUDT21, NUDT22, NUDT3, NUDT4, NUDT5, NUDT6, NUDT7, NUDT8, NUDT9,
NUF2, NUFIP1, NUFIP2, NUGGC, NUMA1, NUMA1-AS1, NUMBL, NUP107, NUP133, NUP153, NUP155, NUP160, NUP188, NUP205, NUP210, NUP210L, NUP210P1, NUP214, NUP35, NUP37, NUP42, NUP43, NUP50, NUP50-DT, NUP50P4,
NUP54, NUP58, NUP62, NUP62CL, NUP85, NUP88, NUP93, NUP93-DT, NUP98, NUPR1, NUPR2, NUS1, NUSAP1, NUTF2, NUTF2P4, NUTF2P5, NUTF2P6, NUTM1, NUTM2A-AS1, NUTM2B-AS1, NVL, NWD1, NWD2, NXF1, NXF3,
NXF4, NXN, NXNL2, NXPE1, NXPE2, NXPE2P1, NXPE3, NXPE4, NXPH1, NXPH2, NXPH3, NXPH4, NXT1, NXT2, NYAP1, NYAP2, NYNRIN, NYX, OAF, OARD1, OAS1, OAS2, OAS3, OASL, OASL2P,
OAT, OAZ1, OAZ2, OAZ3, OBI1, OBI1-AS1, OBP2A, OBP2B, OBSCN, OBSCN-AS1, OBSL1, OCA2, OCEL1, OCIAD1, OCIAD1-AS1, OCIAD2, OCLN, OCM, OCM2, OCRL, OCSTAMP, ODAD1, ODAD2, ODAD3, ODAD4,
ODAM, ODAPH, ODC1, ODF1, ODF2, ODF2-AS1, ODF2L, ODR4, OFD1, OFD1P17, OGA, OGDH, OGDHL, OGFOD1, OGFOD2, OGFOD3, OGFR, OGFR-AS1, OGFRL1, OGG1, OGN, OGT, OIP5, OIP5-AS1, OLA1,
OLA1P2, OLAH, OLFM1, OLFM2, OLFM3, OLFM4, OLFML1, OLFML2A, OLFML2B, OLFML3, OLIG1, OLIG2, OLMALINC, OLR1, OMA1, OMD, ONECUT1, ONECUT2, ONECUT3, OOEP, OOEP-AS1, OOSP1P1, OOSP2, OOSP4B, OPA1,
OPA1-AS1, OPA3, OPALIN, OPCML, OPHN1, OPLAH, OPN1LW, OPN1SW, OPN3, OPN5, OPRD1, OPRK1, OPRL1, OPRM1, OPRPN, OPTC, OPTN, OR10A3, OR10A4, OR10A7, OR10AD1, OR10AE3P, OR10AF1P, OR10AH1P, OR10AK1P,
OR10B1P, OR10C1, OR10D3, OR10G2, OR10G3, OR10G6, OR10G7, OR10G8, OR10G9, OR10J2P, OR10J6P, OR10Q1, OR10Q2P, OR10R1P, OR10R3P, OR10U1P, OR10V2P, OR10V3P, OR10Y1P, OR11A1, OR11G1P, OR11K2P, OR11L1, OR11M1P, OR13A1,
OR13C2, OR13C3, OR13C5, OR13C6P, OR13C7, OR13C8, OR13G1, OR13K1P, OR13Z3P, OR14A2, OR14L1, OR1AB1P, OR1E2, OR1F1, OR1F2P, OR1G1, OR1J1, OR1J2, OR1J4, OR1L6, OR1N2, OR1Q1, OR1R1, OR1X1P, OR1X5P,
OR2A12, OR2A14, OR2A2, OR2A25, OR2A4, OR2A5, OR2A7, OR2AD1P, OR2AE1, OR2AJ1, OR2AK2, OR2AM1P, OR2AP1, OR2AT2P, OR2AT4, OR2B3, OR2B8, OR2C1, OR2F1, OR2F2, OR2G1P, OR2G6, OR2H1, OR2I1, OR2J3,
OR2J4P, OR2K2, OR2L13, OR2L3, OR2M2, OR2N1P, OR2S1P, OR2S2, OR2T11, OR2T33, OR2T4, OR2V1, OR2V2, OR2W1, OR2W1-AS1, OR2W2P, OR2W4P, OR2W6P, OR2Z1, OR3A1, OR3A3, OR3A4P, OR3D1P, OR4A16, OR4A17P,
OR4A18P, OR4A3P, OR4A46P, OR4A9P, OR4B1, OR4C10P, OR4C15, OR4C5, OR4C50P, OR4D10, OR4D11, OR4D5, OR4D7P, OR4D8P, OR4D9, OR4E1, OR4F13P, OR4F15, OR4F6, OR4G1P, OR4G3P, OR4H12P, OR4K1, OR4K14, OR4K2,
OR4K3, OR4K5, OR4K7P, OR4L1, OR4N2, OR4Q3, OR4V1P, OR4X7P, OR51A2, OR51A3P, OR51A4, OR51A5P, OR51A7, OR51A8P, OR51A9P, OR51B3P, OR51C1, OR51C4P, OR51E2, OR51F1, OR51F2, OR51F4P, OR51F5P, OR51H1, OR51I2,
OR51J1, OR51L1, OR51M1, OR51P1P, OR51R1P, OR52A4P, OR52B5P, OR52B6, OR52E1, OR52E3P, OR52H2P, OR52I1, OR52I2, OR52J2P, OR52J3, OR52L1, OR52L2P, OR52N3P, OR52P1, OR52R1, OR52Z1, OR55B1P, OR56A3, OR56A5, OR56B1,
OR5A1, OR5A2, OR5AC1, OR5AK4P, OR5AN2P, OR5AO1P, OR5AP1P, OR5AQ1P, OR5AS1, OR5AU1, OR5AW1P, OR5B10P, OR5B12, OR5B15P, OR5B2, OR5B21, OR5BA1P, OR5BE1P, OR5BN2P, OR5BQ1P, OR5BS1, OR5BT1P, OR5D14, OR5D18, OR5H1,
OR5H4P, OR5I1, OR5J7P, OR5K3, OR5K4, OR5M1, OR5M10, OR5M11, OR5M2P, OR5M4P, OR5M6P, OR5M8, OR5M9, OR5P3, OR5T1, OR5W1P, OR6A2, OR6B1, OR6B3, OR6C1, OR6C3, OR6C65, OR6C68, OR6C70, OR6C76,
OR6E1P, OR6J1, OR6M1, OR6M2P, OR6M3P, OR6N1, OR6N2, OR6Q1, OR6R1P, OR6S1, OR6U2P, OR7A10, OR7A19P, OR7A5, OR7D2, OR7E105P, OR7E106P, OR7E108P, OR7E109P, OR7E10P, OR7E111FP, OR7E122P, OR7E130P, OR7E145P, OR7E149P,
OR7E14P, OR7E156P, OR7E162P, OR7E163P, OR7E19P, OR7E1P, OR7E21P, OR7E23P, OR7E29P, OR7E2P, OR7E35P, OR7E36P, OR7E46P, OR7E47P, OR7E83P, OR7E85P, OR7E90P, OR7E91P, OR7M1P, OR8A1, OR8A2P, OR8B10P, OR8B4, OR8B8, OR8D2

Factor: FOXA1 (forkhead box A1)
